Organism: Homo sapiens
Source: TISSUES (Jensen lab), knowledge channel; confidence from 1 to 5
Aspect: BrendaTissueOBO

Genes annotated directly: confidence 4, UniProtKB-RC (138):
ACSL1, ACTB, ACTG1, ACTL8, ADA, ALYREF, ANP32A, ARL8B, ATP5F1A, ATP5F1B, CANX, CAPNS1, CCT2, CCT4, CCT8, CD180, CD74, CFL1, CISD2, COA3, CSE1L, CYFIP1, DAD1, DNAAF5, DNAJC19,
EEF1A1, EEF1D, EEF1G, EMC3, ESYT1, FANCI, FARSA, FASN, FCRLA, FIS1, GAPT, GCN1, GNB1, GPI, H4C1, H4C11, H4C12, H4C13, H4C14, H4C15, H4C16, H4C2, H4C3, H4C4, H4C5,
H4C6, H4C8, H4C9, HCLS1, HNRNPF, HSD17B12, HSPD1, HSPE1, IMMT, IPO4, IPO9, IRAG2, KHSRP, KPNB1, LAMTOR1, LDHA, LDHB, LRPPRC, MAPRE1, MLEC, MTCH2, MYL6, NAA38, NFATC1, NPM1,
NPM3, NTMT1, PA2G4, PABPN1, PAICS, PCYOX1, PDIA6, PHB1, PHGDH, PKM, POLR2H, POU2F1, POU2F2, PRXL2A, PSMD11, PSMD5, PSME2, RAB11A, RAB11B, RAB14, RAB1B, RAB21, RACK1, RBBP4, RPS24,
RPS5, RPSA, SARNP, SCP2, SERBP1, SF3A3, SFXN1, SLC25A11, SLC25A4, SLC25A5, SLC25A6, SLC3A2, SLC7A1, SNRPA, SRSF2, STIP1, STOML2, SYNGR2, TIMM50, TMED9, TNFRSF13C, TOMM22, TPM3, TPP2, U2AF1,
ULBP1, VAMP7, VDAC1, VDAC2, WBP1L, XPO1, XPO5, XPO7, XPOT, YARS1, YWHAE, YWHAQ, YWHAZ

Term: B-cell lymphoma cell
A cell of a group of heterogeneous lymphoid tumors generally expressing one or more B-cell antigens or representing malignant transformations of B-lymphocytes.
Identifier: BTO:0001690
Parent terms: is a lymphoma cell
